# protein deglycosylation (GO:0006517)

Organism: Homo sapiens
Source: miEAA, GO Annotations indirect mature

microRNAs (61):
- hsa-miR-32-5p
- hsa-miR-4465
- hsa-miR-3929
- hsa-miR-6816-3p
- hsa-miR-8079
- hsa-miR-222-3p
- hsa-miR-3674
- hsa-miR-532-5p
- hsa-miR-4715-3p
- hsa-miR-6810-3p
- hsa-miR-17-5p
- hsa-miR-6806-5p
- hsa-miR-4755-3p
- hsa-miR-26a-5p
- hsa-miR-186-5p
- hsa-miR-5697
- hsa-miR-6843-3p
- hsa-miR-1245a
- hsa-miR-149-5p
- hsa-miR-4521
- hsa-miR-6801-3p
- hsa-miR-30a-5p
- hsa-miR-320a-3p
- hsa-miR-4478
- hsa-miR-27b-3p
- hsa-miR-215-5p
- hsa-miR-6727-3p
- hsa-miR-150-5p
- hsa-miR-192-5p
- hsa-miR-6781-3p
- hsa-miR-203a-3p
- hsa-miR-4438
- hsa-miR-2682-3p
- hsa-miR-92b-3p
- hsa-miR-1252-5p
- hsa-miR-219b-5p
- hsa-miR-27a-3p
- hsa-miR-135b-3p
- hsa-miR-1297
- hsa-miR-188-3p
- hsa-miR-640
- hsa-miR-6848-3p
- hsa-miR-6790-3p
- hsa-miR-576-3p
- hsa-miR-98-5p
- hsa-miR-26b-5p
- hsa-miR-3663-5p
- hsa-miR-484
- hsa-miR-378a-5p
- hsa-miR-6813-3p
- hsa-miR-6752-3p
- hsa-miR-124-3p
- hsa-miR-6131
- hsa-miR-1224-3p
- hsa-miR-4722-3p
- hsa-miR-5680
- hsa-miR-4633-5p
- hsa-miR-6821-3p
- hsa-miR-92a-3p
- hsa-miR-30c-5p
- hsa-miR-6513-3p
